NKX2-3 (NK2 homeobox 3)
Homo sapiens, ChEA3 tissue library, other lower GI

Content: genes co-expressed with the factor in samples of this tissue

Co-expressed genes (300):
CDC42EP5, CMIP, NRARP, ASB2, LRP5, BAHCC1, CDX2, FOXF2, MAB21L2, ARHGEF10L, REG4, TCF21, C2orf72, H1-10, FOXF1, SYNPO, CEBPA, FZD7, NEURL1B, MUC2, JPH2, NEURL1, SORBS1, PGM5, URAD,
AMN, FHL1, GPR142, ABR, SLC9A3, SPEG, FGFR4, TSPAN18, EHBP1L1, GATA6, EPPK1, MMP15, RP11-434H6.2, AOC3, PPP1R12B, MNX1, PIK3C2B, HOXC6, SPNS2, USH1C, CPXM2, TMEM238, RSPO2, IGSF9B, SCN4B,
PTPRF, PLEKHA6, SLC22A23, THRA, CRYBA2, ST14, LGALS4, TINAGL1, PLEKHG6, HOXC8, ATOH1, SLC39A5, FEV, EMILIN1, TACR2, KCNH2, PTK2B, GCG, ANKRD63, NCAM1, FBRSL1, PADI2, B3GNT3, PPP1R1A, EPHB2,
ALDH1B1, NTN1, TMEM176A, AKAP1, GNA11, EFNA2, IRF2BPL, DUSP26, MYO18A, CAMK2N1, ERBB2, GRIK5, FNDC1, FRZB, FCGRT, INSM1, ZFPM1, AC009014.3, MYH11, RXRA, TBC1D1, COL16A1, MISP, PLXNA2, CERK,
TLE3, MYO7B, ACSS1, FOXO6, WNK2, IGDCC4, IL22RA1, TNRC18, FOXP4, CDHR5, ITGA7, KCNQ4, MN1, HEPH, ACTG2, XPNPEP2, SIPA1L3, KLF13, HNF4A, TSPAN7, COLEC12, FOXA3, ZNF219, NHSL1, GFRA3,
CRACD, ZNRF2P1, CLDN2, ISX, SLCO2B1, SEMA6A, TMEM176B, ITLN1, LGALS2, CNN1, EFNB1, MYH14, SLITRK3, SVIL, SLC45A3, SLC6A7, NECTIN1, RAP1GAP, ITGA9, AC007325.2, HMX3, FGFR3, EFHD2, ARHGEF18, GRK2,
ADAMTS14, ILRUN, PCP4L1, TPM1, PITX2, REPIN1, RAPGEF1, MICAL3, SMTN, RP11-478C6.1, DNASE1, SLC27A2, NPY4R2, ANO9, PLCB3, GPR119, CHGA, TMEM164, HTRA3, SFRP2, TFF3, UCN3, ANPEP, SLC34A3, ALDH18A1,
STK11, RPL7P3, KANK4, PITX1, GATA5, HEPACAM2, HES4, MINK1, MTMR11, VIL1, ITM2C, IGSF3, MCAM, SFXN3, GALNT8, GRIK4, BTBD17, PLN, RFLNA, NHERF1, IL11RA, MYO1D, NOL4L, IGLON5, DAAM2,
MIB2, CEP170B, CYP2S1, INAVA, GPA33, SSTR5, HNRNPUL2-BSCL2, SERPINA1, DUSP16, RP4-640E24.1, SORCS2, OSBP2, FOXA1, FMO1, CLEC2L, DAB2IP, HNF1A, NEO1, VEGFD, ESPN, NRP2, AC005014.5, ARHGAP27, CGN, ERBB3,
SOWAHA, HNRNPA3P16, EXOC3, POPDC2, OGDH, NHSL3, AQP1, RNF224, TJP2, GRK5, KBTBD11, MYORG, MCF2L, CHAT, EPHX2, ENTR1P2, CHRM4, RP1-161N10.1, CAMSAP3, SOX9, AKAP17A, MAPK13, JADE2, COL13A1, TSPAN3,
VASP, PDLIM3, LMTK1, NPY4R, GOLIM4, COL2A1, MGAT4B, DACT1, TAGLN, CDK18, FAM163B, F7, C1QL2, SKI, NYAP1, CORO2A, CNNM4, TUBB8P6, MSNP1, PRAG1, WIF1, SLC12A7, STARD10, PIEZO1, RP11-80H5.5,
PLIN4, CHP2, IRF2BP2, TRIL, DGKZ, CALM3, MEP1A, PLAGL2, CPE, EEF1A1P15, CSRP1, GDNF, SLC8A2, PI4KA, TNFRSF14, NCS1, UNC5CL, ENPP7, GPD1, GUCA1A, GNAI2P1, ZZEF1, SNRPCP8, MFN2, SOX10
